# SNAPC2 (small nuclear RNA activating complex polypeptide 2)

Organism: Homo sapiens
Source: ChEA3 tissue library, brain
Content: genes co-expressed with the factor in samples of this tissue

Co-expressed genes (300):
OAZ1, MIF, RPL28, CFL1, COPE, GNB2, EIF5A, PPDPF, CYC1, RPS15, FAU, RPL35, PRELID1, TKT, ATP5F1D, SDF4, CCDC85B, RABAC1, MZT2B, KHSRP, PRPF19, AC010970.2, SRM, RPL18, PGP,
HES4, GPX1, DCXR, RPLP2, RPS16, UBA52, BAD, RPL27, GADD45GIP1, HSF1, ADRM1, NOP53, RPS17, C1QBP, SLC25A3, ARF1, AURKAIP1, RPL11, CLTA, ATP6V0C, NME2, RPL7A, YBX1, RPL19, GUK1,
CSTB, SERF2, RPS2, RPL12, EDF1, MCRIP1, RALY, SLC52A2, ADISSP, RPS21, CTB-63M22.1, UQCRH, PFN1, RPS12, RAB1B, ARHGDIA, RPS13, RBM42, BCL2L1, SLC25A6, PSMD3, CDC37, EIF1, RPSA, DRAP1,
TADA3, RPS5, RPS10, EIF4A1, RPL30, TUFM, PCBP2, RPL6, TBCB, PHB2, MYDGF, RNF187, RPL36, RPL8, PRMT1, RPL32, RPS28, RPS26, RPL22, FBXW5, RPS20, TMEM160, RPL17, GTPBP6, HSPBP1,
UBE2I, MKNK2, RPL24, RPS9, UBE2M, RPS12P5, PCBP1, LAGE3, SSBP4, RPL14, RPP21, APRT, RPL10A, RNPEPL1, HNRNPUL1, MAP2K2, ATXN2L, LMF2, RANBP1, MARCKSL1, RPS29, CTSD, LSM4, ABHD12, NICOL1,
CTDNEP1, SLC39A1, NDUFB10, CCDC124, METTL26, NENF, TTYH1, BTF3, BSG, AC090498.1, GIPC1, GNAI2, HNRNPM, TRIR, RAC1, RPS18, RPL31, ZNF90, RPL26, RNH1, COX5B, SZRD1, TMUB1, SH3GL1, CSNK1D,
SLC27A4, GPR137, RPL13, GPAA1, RPL37, TMA7, PTBP1, COX4I1, IDH2, RPL13A, VPS4A, STK40, CDC34, LRRC75A, RTL8C, AC016739.2, NELFB, RPS6, SORBS3, URM1, UQCR11, COX8A, AC006386.1, AC012005.1, YIPF2,
CLPTM1L, RPL38, TSEN34, STUB1, ATF4, HMGA1, RAB5C, STAB1, PSMD8, ELOVL1, SLC2A4RG, ABHD17A, PIN1, PNPLA2, PSMA7, TMEM109, CDK16, SUPT5H, PABPN1, PPP4C, VCP, MGAT4B, GPX4, PDAP1, EIF3CL,
ALKBH7, MRPL41, MRPS26, CSK, UBL5, FUS, RPL23AP42, KLK6, RP11-452G18.2, RP11-864N7.2, CORO1B, RPL10, FPGS, RABL6, RP11-621K7.1, METRN, FBXL15, TRMT61A, CD81, RPS23, BRI3, RP3-476K8.4, UBXN11, AC018738.2, ANP32B,
ANAPC11, SCYL1, NUDC, RPS28P7, PCYT2, RPS24, NPDC1, PEBP1, SNRPB, P2RY11, SCRIB, HM13, RP11-36C20.1, SURF4, BBLN, PIM3, SEMA3B, TSC22D4, LZTS2, DDIT4, NDUFB7, U2AF2, FBL, FSCN1, HIGD2A,
FAM110A, GYPC, ERP29, RP11-570P14.1, AP2S1, POLR3H, IMP3, COX5A, EEF2, UBE2S, GARS1, COX7C, ELOB, IRX3, CERS2, ZFP36L1, VPS51, RNF126, VWA1, RP11-314A20.1, GRINA, IRX5, RPL37A, SREBF1, MRPL12,
PPP1R14B, ATG4D, MBOAT7, REPIN1, DAP, ATP5F1AP2, TSPAN18, MAF1, LRP3, CLPP, HNRNPAB, HINT1, COX6B1, H2AX, MID1IP1, E2F4, LHPP, CIB2, DPP9, CCNK, RPS27, RER1, ARF5, RHBDD2, PABPC1
